D-arabinono-1,4-lactone oxidase activity
Candidozyma auris, Gene Ontology annotations

Catalysis of the reaction: D-arabinono-1,4-lactone + O2 = dehydro-D-arabinono-1,4-lactone + H2O2 + H+.

Identifier: GO:0003885
Parent terms: is a oxidoreductase activity, acting on the CH-OH group of donors, oxygen as acceptor
Aspect: molecular function
Evidence codes: IEA electronic annotation

Genes annotated directly (1):
- CJI97_004951: enables, IEA
